# neurodevelopmental disorder with hypotonia, stereotypic hand movements, and impaired language

Organism: Mus musculus
Source: Alliance of Genome Resources disease annotations
Evidence codes: IEA electronic annotation

An autosomal dominant intellectual developmental disorder that is characterized by global developmental delay with hypotonia, poor motor development with limited walking, impaired intellectual development with poor or absent speech, and behavioral abnormalities and that has material basis in an autosomal dominant mutation of the MEF2C gene on chromosome 5q14.3.

Associated genes (1):
- Mef2c (myocyte enhancer factor 2C): implicated via orthology, IEA based on MEF2C (Hsa)

Identifier: DOID:0070050
Synonyms: autosomal dominant mental retardation 20; INTELLECTUAL DISABILITY, STEREOTYPIC MOVEMENTS, EPILEPSY, AND/OR CEREBRAL MALFORMATIONS; MEF2C-related condition; MEF2C-related disorder; Mental retardation, stereotypic movements, epilepsy, and/or cerebral malformations; MRD20
Parent terms: is a autosomal dominant intellectual developmental disorder; is a epilepsy; is a stereotypic movement disorder; is a Muscle Hypotonia; is a speech disorder
